Organism: Homo sapiens
Source: ChEA3 tissue library, urinary
Content: genes co-expressed with the factor in samples of this tissue

Co-expressed genes (300):
BAZ2B, ZNF571, PFN1P2, RP11-453N18.1, ZNF808, ZNF611, CTD-2554C21.2, CFL1P1, RP11-33B1.1, SPATA17, RP11-1023L17.1, RP11-484L7.2, SETMAR, ZC3H6, INO80D, ZNF564, NOTCH2NLA, ZNF197, ZNF441, ZNF667, CLHC1, ZBTB37, RP11-454F8.2, HSPBAP1, DTWD1,
USF3, TET2, ZFP14, CFLAR, ZNF701, TIGD1, ADGB, QTMAN, ZNF660, KIAA0825, ZNF493, HLA-DPB2, CFAP44, KLHL24, TBCK, SKINT1L, ELK4, KCNMB3, POU5F2, RP11-99A14.1, RP11-646I6.3, BMS1P17, AAK1, ZNF280D, ZNF154,
ZMYM6, CCDC148, ZNF605, ZNF708, KRT18P57, MBD5, ZNF487, ZNF44, GVQW1, ZNF876P, CCDC30, NAIP, GGNBP1, CHRM5, ZNF124, MTHFD2L, HLA-L, ZNF717, NAALADL2, CENPC, DIP2C-AS1, BLTP1, PIK3C3, CROCCP3, RP11-9J18.1,
ZNF429, AC000367.1, LHFPL5, KANSL1L, GDAP2, ZNF160, LCN15, FAM47E, ZNF43, NPHP3, GPATCH2L, NKTR, ESR2, RP11-504P24.3, FRYL, ZNF292, HYCC2, LPP, SFT2D2, MCPH1, KCTD18, GCC2, RP11-124L9.2, CTD-2311M21.2, ZNF439,
RP11-203I2.2, ANGEL2, TSHZ2, TPM3P9, WHAMMP3, NPIPB4, ZNF675, ZNF28, CATSPERB, L3MBTL1, SERPINA10, ZNF562, ZNF525, FBXO24, ZBED6, SENP7, PDZD9, SIDT1, POLR1HASP, ZNF264, ULK4, DNAJB14, ALPK1, ZNF470, AC026348.1,
IGFL4, ZNF37A, AC007326.1, ZNF814, ZNF442, ZNF621, RC3H1, INTU, ZNF549, ZNF788P, ZNF736, C2orf92, EFCAB5, FNTA, AMN1, ZNF785, WDFY3, PDE6A, ARGFXP2, ZNF813, GCSAML, MAP3K2, EML6, ZNF555, REST,
RP3-449O17.1, RABGAP1L, ASH1L, B4GALNT2, RP11-568K15.1, ZNF433, USP34, GSTO2, VPS8, AC024560.3, RP11-551L14.4, ZNF506, CLOCK, CYP20A1, ZNF140, NBEAL1, FSIP2, RPL32P3, ZNF253, RP11-345P4.6, AC004076.7, TTC34, PCDHGA8, AVL9, RP5-1063M23.3,
MLH3, CC2D2A, GOLGB1, ZNF559, ERVW-1, POC1B, ZNF91, RP11-1264N5.1, SPATA31G1, DELEC1, MTERF1, WHAMMP2, RP11-157K17.5, ZNF426, AP000705.8, ZNF417, ZNF619, TRMT44, RP11-455G16.1, AC009060.1, ZNF595, ZNF83, RP11-15J10.8, RP11-252A24.2, LINS1,
ZNF790, ZNF836, FABP2, ZDHHC15, DIS3L2, CLLU1, ABI2, ABCA9, SZT2, ZNF721, ZNF69, ZNF585A, GJD4, SLC35A3, REL, RP11-386I23.1, RP11-849H4.2, RP1-76C18.1, GTF2IP12, ACSF3, ZNF558, ZNF799, CREB1, ZNF586, SYCP1,
ZNF846, S100PBP, TEX9, ZNF345, SPATA6L, LINC00680, MARK2P8, ZNF772, USP3, ZNF321P, ZNF100, ZNF544, SMG1, ZNF548, ZNF254, DYNAP, LASP1NB, ZNF880, SMG1P1, RP11-705C15.2, ZNF320, TRNT1, RPL7L1P10, GTF2IP7, C8orf44,
POLK, PRDM7, SULT1C5P, TULP4, PLGLB1, MLANA, RP11-848G14.5, TBL1XR1, AHI1, BOD1L1, RFTN2, RP11-539G18.1, EFCAB3, DNAJB7, FAM151B, MTCYBP14, SPICE1, MAPK10, FRK, LIMD1, SCAF11, RSKR, EFCAB6, RP11-124L9.1, CA5B,
PATJ, RPL23AP82, ZNF776, PRSS48, PGBD2, GOLGA2P5, ZNF546, C12orf76, NOPCHAP1, ZNF587B, RRN3P1, ZNF765, TECRL, CPLX4, TMEM14EP, EFHC1, ATF7IP, NPAP1, KATNAL2, THADA, GK5, ZNF37BP, IPO5P1, RP11-169L17.3, DDHD1

Transcription factor: ZNF141 (zinc finger protein 141)
